Constitutive Signaling by NOTCH1 t(7;9)(NOTCH1:M1580_K2555) Translocation Mutant
Homo sapiens, Harmonizome dataset Reactome Pathways

Set type: pathway
Association: protein-pathway associations from curated pathways
Measurement: association by literature curation

Genes (7):
ADAM10 ADAM17 DLL1 DLL4 JAG1 JAG2 NOTCH1
